Organism: Bos taurus
Source: Gene Ontology annotations
Aspect: molecular function
Evidence codes: IBA biological aspect of ancestor; IEA electronic annotation

Genes annotated directly (1):
- GLS2: enables, IEA; IBA

Genes annotated directly: enables, IEA (5):
- ASNS (asparagine synthetase (glutamine-hydrolyzing))
- CAD (carbamoyl-phosphate synthetase 2, aspartate transcarbamylase, and dihydroorotase)
- GLS
- NADSYN1 (NAD synthetase 1)
- QRSL1 (glutaminyl-tRNA amidotransferase subunit QRSL1)

GO term: glutaminase activity
Catalysis of the reaction: L-glutamine + H2O = L-glutamate + NH4+.
Identifier: GO:0004359
Parent terms: is a hydrolase activity, acting on carbon-nitrogen (but not peptide) bonds, in linear amides
